Gene set: Ovarian epithelial cancer recurrent
Species: Homo sapiens
Database: Enrichr library DisGeNET
Set type: genes associated with a disease
Resource: https://www.disgenet.org

Genes (27):
DPYD NF2 COL11A2 IL10 MIR223 FOLR1 SPP1 TP53 CEACAM7 PSD4 BRCA2 MIR378A NBR1 CD44 PAK1 PSG2 CEACAM5 MSLN BRCA1 PARP1 CEACAM3 ERCC5 STAT5A STAT5B MIR21
MUC16 IFNG
